Organism: Caenorhabditis elegans
Source: WormEnrichr library Phenotypes WormBase 2018
Set type: genes associated with a phenotype

Genes (36):
- che-1 (C2H2-type domain-containing protein;Transcription factor che-1)
- che-15
- daf-10 (Intraflagellar transport protein 122 homolog)
- daf-11 (Receptor-type guanylate cyclase daf-11;guanylate cyclase)
- daf-19 (RFX-like transcription factor daf-19)
- daf-41 (Co-chaperone protein daf-41)
- daf-6 (SSD domain-containing protein)
- DL2.1 (ncRNA)
- DL2.2 (ncRNA)
- dnj-14 (J domain-containing protein)
- dyf-1 (Tetratricopeptide repeat protein 30 homolog)
- dyf-11 (TRAF3-interacting protein 1)
- dyf-13 (Intraflagellar transport protein 56 homolog)
- dyf-2 (WD repeat-containing protein dyf-2)
- dyf-3 (Clusterin-associated protein 1 homolog)
- dyf-4 (Protein dyf-4)
- dyf-5 (Serine/threonine-protein kinase dyf-5)
- dyf-6 (Intraflagellar transport protein 46 homolog)
- dyf-7 (Protein dyf-7)
- dyf-9
- flp-20 (FMRF-Like Peptide)
- gcy-22 (Receptor-type guanylate cyclase gcy-22)
- glit-1 (Neuroligin-like protein glit-1)
- glr-7 (GLutamate Receptor family (AMPA))
- hlh-15 (Helix-loop-helix protein 15)
- hsp-90 (Heat shock protein 90)
- mec-4 (Degenerin mec-4)
- odr-3 (Guanine nucleotide-binding protein alpha-17 subunit)
- odr-7 (Nuclear hormone receptor family member odr-7)
- osm-3 (Osmotic avoidance abnormal protein 3)
- osm-7 (uncharacterized protein)
- rab-3 (Ras-related protein Rab-3)
- sax-3 (Protein sax-3)
- tax-4 (Cyclic nucleotide-gated channel)
- tba-5 (Tubulin alpha chain)
- tbb-4 (Tubulin beta-4 chain)

Gene list: chemotaxis variant WBPhenotype:0001434
